protein K27-linked ubiquitination
Danio rerio, Gene Ontology annotations

A protein ubiquitination process in which a polymer of ubiquitin, formed by linkages between lysine residues at position 27 of the ubiquitin monomers, is added to a protein.

Identifier: GO:0044314
Synonyms: protein K27-linked polyubiquitination
Parent terms: is a protein polyubiquitination
Aspect: biological process
Evidence codes: ISS sequence or structural similarity

Genes annotated directly (1):
- rnf185 (ring finger protein 185): involved in, ISS
